microRNA set: PDE4D
Species: Homo sapiens
Database: miEAA, NPInter mature

microRNAs (22):
hsa-miR-129-2-3p, hsa-miR-553, hsa-miR-491-3p, hsa-miR-221-3p, hsa-miR-382-5p, hsa-miR-561-3p, hsa-miR-1270, hsa-miR-223-3p, hsa-miR-574-3p, hsa-miR-194-5p, hsa-miR-557, hsa-miR-375-3p, hsa-miR-507, hsa-miR-4261, hsa-miR-649, hsa-miR-377-3p, hsa-miR-203a-3p, hsa-miR-193b-3p, hsa-miR-4325, hsa-miR-582-3p, hsa-miR-542-3p, hsa-miR-4319
